Organism: Homo sapiens
Source: Enrichr library Rummagene signatures
Set type: gene sets mined from supplementary tables of open-access papers
Resource: https://rummagene.com/

Labelled down (461):
AASS, ABCA4, ABCC8, ABCC9, ABTB2, ACE, ACTA1, ACTN2, ADAM19, ADAM22, ADAMTS15, ADAMTS18, ADAMTSL3, ADCY7, ADCY8, ADCYAP1, ADGB, ADGRB2, ADGRG2, ADGRV1, ADPRHL1, AFF3, AGR2, AGTPBP1, AGTR2,
ALCAM, ALOX5AP, ALPK2, AMIGO3, ANKMY1, ANKRD22, ANKRD24, ANO6, APLNR, APOA1, AQP1, ARHGEF38, ARHGEF4, ARMC2, ARPP21, ASTN1, ATCAY, ATP8B1, B4GALNT3, BANK1, BCO2, BDNF, BLNK, BMP4, BPIFB3,
CA10, CABP7, CAPN6, CAPSL, CASZ1, CAVIN4, CBLN4, CCDC125, CCDC181, CCDC88C, CCNY, CD93, CDH1, CDH10, CDH2, CDH3, CDH4, CDH5, CDH7, CDHR3, CDS1, CFAP44, CFAP45, CFAP69, CFD,
CGN, CHAT, CHL1, CHRFAM7A, CHRNA7, CHST13, CIDEA, CKB, CKMT2, CLCA2, CLDN1, CLDN11, CLDN4, CMC4, CMTM8, CNTN2, COL13A1, COL9A1, COLEC11, COLQ, CORO2A, CPLX2, CRB2, CRHR1, CRHR2,
CRYAB, CRYBA1, CSMD1, CSMD3, CSRP3, CXCR4, CYB561, CYFIP2, CYP1B1, CYP26C1, CYYR1, DACH1, DACT2, DAG1, DAPP1, DBNDD1, DCDC2, DCX, DGKI, DMD, DMRTB1, DNAH5, DNAJC6, DOCK8, DOCK9,
DRAXIN, DSP, EBF2, EFNB2, ELAPOR2, ELMO1, ELOVL4, ELOVL7, EMCN, ENPP1, ENTPD3, EPAS1, EPCAM, EPHA1, EPHA4, EPHA7, ESRP1, ESRP2, ESYT3, EZR, F2RL1, FA2H, FAM131B, FBLN7, FBXO16,
FGD4, FGF3, FGF8, FHDC1, FHL2, FHOD3, FILIP1, FOXG1, FOXI3, FOXP4, FSTL4, GABRG3, GAL3ST1, GALNT17, GALNT6, GAP43, GATA3, GCHFR, GDAP1L1, GDF10, GFRA1, GFRA2, GHDC, GJB6, GNAO1,
GPR157, GPR158, GPR37L1, GREM2, GRHL2, GRIA3, GRID2, GRIK3, GRIN3B, GRIP2, GRM4, GSTA1, GSTA2, GSTA3, GSTA5, HAPLN2, HBG1, HBG2, HBZ, HCK, HOXB1, HPGDS, HS3ST1, HSPB1, IFI27,
IFI27L1, IFI27L2, IGSF10, IGSF11, IL13RA1, IL20RA, INSC, IRF6, IRX1, IRX4, IRX6, ISL1, ISLR2, ITGB1BP2, KCNK3, KCNQ1, KCNT2, KCTD17, KIF1A, KIF26A, KIT, KLF15, KLHL32, KRT5, KRT75,
KRT78, KRT8, LAMA5, LAPTM4B, LINC02210-CRHR1, LIX1, LMOD1, LMX1A, LRP2, LRRN2, LTK, MACC1, MAL2, MAN2B2, MANSC4, MAP1B, MAP7D2, MAPK13, MAPK8IP1, MASP2, MATN1, MATN4, MCTP2, MGAT5B, MICOS10-NBL1,
MMEL1, MMP23B, MOV10, MOXD1, MPZL3, MYBPH, MYF5, MYF6, MYO5C, NAV2, NAV3, NBL1, NCALD, NCAM1, NDRG1, NEFL, NEFM, NELL1, NES, NEUROD1, NFASC, NHLH1, NHS, NHSL2, NIBAN1,
NINJ2, NIPAL4, NKD1, NKX2-5, NKX2-6, NLGN1, NME1, NOG, NPAS3, NPNT, NRCAM, NTF3, NTM, NTN3, NTRK1, OPCML, OPTC, OTOG, OTULINL, P2RY4, PAK1, PAQR7, PARD3B, PAWR, PAX1,
PCDH15, PCSK2, PDE4DIP, PDGFA, PDGFC, PDLIM1, PERP, PGBD5, PITPNM2, PITX2, PKD2L2, PKP2, PLCG2, PLEKHA6, PLEKHS1, PLK2, PLP1, PLXDC2, PLXNA2, PODXL, POPDC2, POU6F2, PPARGC1A, PPFIA2, PPM1H,
PPP1R1C, PPP2R2C, PRDM12, PRKG2, PRPS2, PRRG4, PRSS35, PRX, PTN, PTPN3, PTPN7, PTPRF, PTPRZ1, RAB26, RASGEF1B, RASL12, RASSF6, RASSF7, RBBP8NL, RETREG1, RFX4, RHOF, RHOU, RIMS4, RIPK4,
RSPH9, RSPO1, RSPO3, RTN4R, RYR2, SACK1G, SCG2, SCGN, SCN5A, SCNN1B, SCRN1, SCUBE2, SELP, SEMA3B, SEMA6B, SEMA6D, SEZ6L, SFRP2, SH3BGR, SHANK2, SHISA2, SIDT1, SIX1, SLC12A3, SLC16A2,
SLC16A5, SLC1A3, SLC24A4, SLC29A4, SLC2A9, SLC38A6, SLC39A8, SLC4A8, SLC60A1, SLITRK3, SMIM5, SMPD3, SNTG2, SOX10, SP5, SPINK7, ST18, ST8SIA1, STAC, STK32A, STK32C, STMN2, STRA6, SULF2, SYBU,
SYNC, SYNDIG1, SYNDIG1L, SYT16, SYT8, TAGLN, TAGLN3, TBXAS1, TC2N, TCF21, TCTN3, TEK, TGFB2, THBS2, THSD1, THSD7A, TIE1, TIMP4, TJP3, TLE5, TLX1, TMC5, TMEFF2, TMEM100, TMEM132B,
TMEM132C, TMEM268, TMEM47, TMEM61, TMEM82, TNNC2, TNNI1, TPH2, TRABD2B, TRAPPC3L, TRIM2, TRPM3, TRPM6, TSPAN13, TSPO2, TTC9, TTN, TUBB6, TUSC3, UGT8, UNC5A, USP2, VRTN, VSX2, VTN,
VWDE, WFDC2, WNK2, WNT4, WNT5B, WSCD2, XKR5, ZDHHC23, ZNF385B, ZNF703, ZPLD1

Gene list: PMC5728719-elife-28415-fig4-data1.xlsx-DEG Info HH15 Lead Like Dn txt-Name
Study: PMC5728719
